# thick vermilion border

Organism: Homo sapiens
Source: Harmonizome dataset HPO Gene-Disease Associations
Set type: phenotype
Association: gene-phenotype associations by mapping disease genes to disease phenotypes
Measurement: association by data aggregation

Increased width of the skin of vermilion border region of upper lip (FMA:312645). (Human Phenotype Ontology, HP_0012471)

Genes (106):
KIFBP MMP14 SMARCA4 TCF4 KRAS NOG SMARCE1 RPS10 RPS26 KAT6B ATRX ARID1B TFAP2B NEU1 NAGA A2ML1 HRAS NRAS ARID1A KIF11 EDARADD ZBTB20 CYP24A1 SOS1 INSR
AIP CUL4B GATA1 ACSL4 RET ECM1 MOCS1 RPL15 AMMECR1 KCNJ8 ORC1 GTF2IRD1 MOCS2 RPL5 AMER1 IDS SHOC2 PIGL RPS24 MED12 RPS17 FBN1 RIN2 ORC6 BAZ1B
RAB40AL GNS PSMB8 SMARCB1 NAA10 FUCA1 RPS6KA3 BRAF KCNE5 CAMTA1 ANKRD11 TRAF6 CDC6 RAF1 ORC4 CDKL5 COL11A1 SMS RPL35A CLIP2 PSAT1 C12orf57 RPS19 PTPN11 AP1S2
AGA GLA CDT1 DOCK7 STRADA SC5D RPL26 CUL7 RPS7 SRD5A3 TBL2 RPS29 RIT1 RFC2 SOX11 PTDSS1 LIMK1 RNU4ATAC SH3PXD2B DEAF1 IDUA PHGDH SLC35A2 EDAR GTF2I
SMARCA2 MMP2 ANTXR1 RPL11 ABCC9 ELN

Link: http://compbio.charite.de/hpoweb/showterm?id=HP:0012471
